# Breast_Natowicz08_30genes_KHessProbes

Organism: Homo sapiens
Source: GeneSigDB
Tissue: Breast
Study organism: Human
Platform: affy_U133A
Source paper: PMID 18366635, Table21

Table 2: Valuation of the probes selected by K. Hess & al. Top 30 probes of K. Hess & al. [1]. Total numbers of pcr and no pcr predictions: 123 and 894. Ratio = 0.13

Genes (26):
- AMFR (autocrine motility factor receptor)
- BBS4 (Bardet-Biedl syndrome 4)
- BECN1 (beclin 1)
- BTG3 (BTG anti-proliferation factor 3)
- CA12 (carbonic anhydrase 12)
- CEP43 (centrosomal protein 43)
- CTNND2 (catenin delta 2)
- E2F3 (E2F transcription factor 3)
- ERBB4 (erb-b2 receptor tyrosine kinase 4)
- FAM234B (family with sequence similarity 234 member B)
- GAMT (guanidinoacetate N-methyltransferase)
- GFRA1 (GDNF family receptor alpha 1)
- IGFBP4 (insulin like growth factor binding protein 4)
- KDM4B (lysine demethylase 4B)
- MAPT (microtubule associated protein tau)
- MDM2 (MDM2 proto-oncogene)
- MED13L (mediator complex subunit 13L)
- MELK (maternal embryonic leucine zipper kinase)
- METRN (meteorin, glial cell differentiation regulator)
- NKAIN1 (sodium/potassium transporting ATPase interacting 1)
- PDGFRA (platelet derived growth factor receptor alpha)
- RAMP1 (receptor activity modifying protein 1)
- RRM2 (ribonucleotide reductase regulatory subunit M2)
- SCUBE2 (signal peptide, CUB domain and EGF like domain containing 2)
- THNSL2 (threonine synthase like 2)
- ZNF552 (zinc finger protein 552)
